Organism: Homo sapiens
Source: Harmonizome dataset Pathway Commons Protein-Protein Interactions
Set type: interacting protein
Association: protein-protein associations from low-throughput or high-throughput protein-protein interaction data
Measurement: association by data aggregation

Genes (3):
HNF4A, SUMO1, NRF1

Set: KCNC3
potassium channel, voltage gated Shaw related subfamily C, member 3. The Shaker gene family of Drosophila encodes components of voltage-gated potassium channels and is comprised of four subfamilies. Based on sequence similarity, this gene is similar to one of these subfamilies, namely the Shaw subfamily. The protein encoded by this gene belongs to the delayed rectifier class of channel proteins and is an integral membrane protein that mediates the voltage-dependent potassium ion permeability of excitable membranes. Alternate splicing results in several transcript variants. [provided by RefSeq, Mar 2014] (NCBI Entrez Gene Database, 3748)
Link: http://www.ncbi.nlm.nih.gov/gene/3748
